microRNA set: FFAR1
Species: Homo sapiens
Database: miEAA, miRTarBase mature

microRNAs (14):
- hsa-miR-122-5p
- hsa-miR-1256
- hsa-miR-143-5p
- hsa-miR-2681-3p
- hsa-miR-3135b
- hsa-miR-335-5p
- hsa-miR-3652
- hsa-miR-4430
- hsa-miR-4466
- hsa-miR-500b-3p
- hsa-miR-504-3p
- hsa-miR-5698
- hsa-miR-6499-3p
- hsa-miR-675-5p
